transcription factor TFIIH holo complex
Dictyostelium discoideum, Gene Ontology annotations

A complex that is capable of kinase activity directed towards the C-terminal Domain (CTD) of the largest subunit of RNA polymerase II and is essential for initiation at RNA polymerase II promoters in vitro. It is composed of the core TFIIH complex and the TFIIK complex.

Identifier: GO:0005675
Synonyms: cyclin-dependent protein kinase activating kinase holoenzyme complex; holo TFIIH complex
Parent terms: is a nuclear cyclin-dependent protein kinase holoenzyme complex; is a carboxy-terminal domain protein kinase complex; is a RNA polymerase II transcription regulator complex; part of RNA polymerase II, holoenzyme
Child terms with annotated genes: core TFIIH complex portion of holo TFIIH complex (1); transcription factor TFIIK complex (2)
Aspect: cellular component
Evidence codes: IBA biological aspect of ancestor; IEA electronic annotation; ISS sequence or structural similarity

Genes annotated directly (10):
- repD (transcription factor IIH component): part of, ISS PMID:9171087
- cdk7 (CDK family protein kinase): part of, IEA
- repB (transcription factor IIH subunit): part of, IBA; ISS PMID:9171087
- mnat1 (CDK-activating kinase assembly factor MAT1): part of, IBA
- gtf2h3 (general transcription factor IIH, polypeptide 3): part of, ISS; IBA
- DDB_G0280913 (hypothetical protein): part of, IBA
- gtf2h2 (TFIIH subunit): part of, ISS
- gtf2h5 (transcription initiation factor IIH5): part of, IBA
- gtf2h4 (TFIIH subunit): part of, ISS; IBA
- gtf2h1 (general transcription factor IIH component): part of, ISS; IBA

Further genes annotated to more specific terms (1):
cycH
